Organism: Homo sapiens
Source: Harmonizome dataset GAD Gene-Disease Associations
Set type: disease
Association: gene-disease associations curated from genetic association studies
Measurement: genetic association by data aggregation from genome-wide association and other genetic association studies

Genes (2):
DRD4, SLC6A4

Set: hyperkinetic disorder
A behavior disorder originating in childhood in which the essential features are signs of developmentally inappropriate inattention, impulsivity, and hyperactivity. Although most individuals have symptoms of both inattention and hyperactivity-impulsivity, one or the other pattern may be predominant. The disorder is more frequent in males than females. Onset is in childhood. Symptoms often attenuate during late adolescence although a minority experience the full complement of symptoms into mid-adulthood. (From DSM-IV) (Experimental Factor Ontology, EFO_0003888)
